# 3-hydroxypropionyl-CoA dehydratase activity

Organism: Mus musculus
Source: Gene Ontology annotations
Aspect: molecular function
Evidence codes: IEA electronic annotation; ISO sequence orthology

Catalysis of the reaction: 3-hydroxypropionyl-CoA = acryloyl-CoA + H2O.

Genes annotated directly (1):
- Echs1 (enoyl Coenzyme A hydratase, short chain, 1, mitochondrial): enables, IEA; ISO

Identifier: GO:0043956
Synonyms: 3-hydroxy propionyl-CoA dehydratase activity
Parent terms: is a enoyl-CoA hydratase activity
